Organism: Canis lupus familiaris
Source: Gene Ontology annotations
Aspect: molecular function
Evidence codes: IBA biological aspect of ancestor; IEA electronic annotation

Genes annotated directly (4):
- LOC609557: enables, IBA; IEA
- CRIPTO (cripto, EGF-CFC family member): enables, IBA
- DAND5 (DAN domain BMP antagonist family member 5): enables, IEA
- LOC111092907 (teratocarcinoma-derived growth factor 1-like): enables, IBA

GO term: nodal binding
Binding to a nodal protein, a member of the transforming growth factor-beta superfamily.
Identifier: GO:0038100
Parent terms: is a protein binding
